Organism: Homo sapiens
Source: miEAA, miRWalk GO mature

microRNAs (46):
hsa-miR-324-5p hsa-miR-132-3p hsa-miR-103a-3p hsa-miR-222-3p hsa-miR-106b-3p hsa-let-7e-5p hsa-miR-1-3p hsa-miR-32-5p hsa-miR-25-3p hsa-miR-124-3p hsa-miR-93-5p hsa-miR-340-5p hsa-miR-149-5p hsa-miR-1301-3p hsa-miR-7-5p hsa-miR-335-5p hsa-miR-183-5p hsa-miR-331-3p hsa-miR-34a-5p hsa-miR-769-3p hsa-miR-186-5p hsa-miR-24-3p hsa-miR-29a-3p hsa-miR-146a-5p hsa-miR-423-3p
hsa-miR-296-3p hsa-miR-192-5p hsa-let-7b-5p hsa-miR-130b-5p hsa-miR-10a-5p hsa-miR-30c-5p hsa-miR-30b-3p hsa-miR-21-5p hsa-miR-26b-5p hsa-miR-155-5p hsa-miR-744-5p hsa-miR-92a-3p hsa-miR-615-3p hsa-miR-193b-3p hsa-miR-18a-3p hsa-miR-98-5p hsa-miR-484 hsa-miR-96-5p hsa-miR-215-5p hsa-miR-16-5p hsa-miR-221-3p

microRNA set: GO0003887 dna directed dna polymerase activity
